# mitochondrial membrane fission

Organism: Bos taurus
Source: Gene Ontology annotations
Aspect: biological process
Evidence codes: IEA electronic annotation

A process that is carried out at the cellular level which results in the separation of a single continuous mitochondrial membrane into two membranes and contributes to mitochondrial fission.

Genes annotated directly (2):
- DNM1L (dynamin 1 like): involved in, IEA
- SLC25A46 (solute carrier family 25 member 46): involved in, IEA

Identifier: GO:0090149
Synonyms: membrane fission involved in mitochondrial fission; mitochondrial membrane scission
Parent terms: is a membrane fission; part of mitochondrial fission
